Organism: Mus musculus
Source: miEAA, GO Annotations indirect mature

microRNAs (41):
mmu-miR-10a-5p, mmu-miR-10b-5p, mmu-miR-124-3p, mmu-miR-129-5p, mmu-miR-136-5p, mmu-miR-139-5p, mmu-miR-17-5p, mmu-miR-181a-5p, mmu-miR-1955-5p, mmu-miR-1958, mmu-miR-1a-3p, mmu-miR-26a-5p, mmu-miR-3082-5p, mmu-miR-3090-3p, mmu-miR-30e-5p, mmu-miR-3100-3p, mmu-miR-3102-3p, mmu-miR-335-3p, mmu-miR-339-5p, mmu-miR-342-3p, mmu-miR-345-3p, mmu-miR-34b-5p, mmu-miR-369-3p, mmu-miR-374c-5p, mmu-miR-377-3p,
mmu-miR-425-5p, mmu-miR-466f-3p, mmu-miR-466f-5p, mmu-miR-466i-3p, mmu-miR-466q, mmu-miR-467f, mmu-miR-511-5p, mmu-miR-5113, mmu-miR-542-3p, mmu-miR-582-3p, mmu-miR-665-3p, mmu-miR-669c-3p, mmu-miR-672-3p, mmu-miR-704, mmu-miR-706, mmu-miR-712-5p

microRNA set: peroxisomal matrix (GO:0005782)
